Organism: Homo sapiens
Source: MSigDB 2026.2.Hs, GO biological process

Members (60):
ABI2 ACVRL1 AFDN APC ARL2 CDH5 CLDN1 CLDN19 CLDN3 CLDN5 CLDN6 CLDN9 CTNNA1 DLG1 DSG3 ECT2 EPHA2 ESAM F11R FBF1 FRMPD2 GDF2 GRHL2 IKBKB IL17A
MARVELD2 MARVELD3 MICALL2 MIR105-1 MIR142 MPP7 MYO1C NPHP1 NPHP4 OCEL1 OCLN PAK2 PARD3 PDCD6IP PECAM1 PKN2 POF1B PRKACA PRKCH RAB13 RAC1 RAMP2 RHOA RHOC ROCK1
ROCK2 SLC39A9 SNAI1 SNAI2 STRN TBCD TJP1 TNF VCL WDR1

Gene set: GOBP_APICAL_JUNCTION_ASSEMBLY
apical junction assembly
Exact source: GO:0043297
